acyl-CoA dehydrogenase activity
Drosophila melanogaster, Gene Ontology annotations

Catalysis of the reaction: a 2,3-saturated acyl-CoA + H+ oxidized [electron-transfer flavoprotein] = a (2E)-enoyl-CoA + reduced [electron-transfer flavoprotein].

Identifier: GO:0003995
Synonyms: acyl CoA dehydrogenase activity; acyl coenzyme A dehydrogenase activity; acyl-CoA reductase activity
Parent terms: is a oxidoreductase activity, acting on the CH-CH group of donors, with a flavin as acceptor
Child terms with annotated genes: glutaryl-CoA dehydrogenase activity (1); long-chain fatty acyl-CoA dehydrogenase activity (2); short-chain fatty acyl-CoA dehydrogenase activity (4); very-long-chain fatty acyl-CoA dehydrogenase activity (2); medium-chain fatty acyl-CoA dehydrogenase activity (2)
Aspect: molecular function
Evidence codes: IBA biological aspect of ancestor; IEA electronic annotation; ISS sequence or structural similarity

Genes annotated directly (6):
- Acadvl (Acyl-CoA dehydrogenase very long chain): enables, IEA
- Arc42 (Activator-recruited cofactor subunit 42): enables, IEA; ISS
- CG3902 (uncharacterized protein): enables, IEA; IBA
- CG4860 (uncharacterized protein): enables, IEA; ISS PMID:22758915
- CG6638 (uncharacterized protein): enables, IEA
- Mcad (Medium-chain acyl-CoA dehydrogenase): enables, IEA; ISS

Further genes annotated to more specific terms (2):
Egm, CG9547
